Organism: Homo sapiens
Source: Rat Genome Database disease ontology annotations
Evidence codes: IAGP association of genotype and phenotype

Genes annotated directly (1):
- MCM4 (minichromosome maintenance complex component 4): IAGP from ClinVar; IAGP from OMIM; IAGP from ClinVar PMID:16199547; 3 more

Disease: immunodeficiency 54
A NK cell deficiency characterized by severe intra- and extrauterine growth retardation, microcephaly, decreased numbers of CD56(dim) natural killer cells, adrenal insufficiency, and recurrent viral infections that has material basis in homozygous or compound heterozygous mutation in the MCM4 gene on chromosome 8q11.21.
Identifier: DOID:0111967
Synonyms: familial isolated natural killer cell deficiency; IMD54; natural killer cell and glucocorticoid deficiency with DNA repair defect; NKCD; NKGCD; primary immunodeficiency due to MCM4 deficiency
Parent terms: is a autosomal recessive disease; is a NK cell deficiency; is a DNA Repair-Deficiency Disorders
